Kinase: SLK (STE20 like kinase)
Organism: Homo sapiens
Source: KEA3, mentha library
Content: binding partners from mentha

Interacting proteins (23):
- KEAP1 (kelch like ECH associated protein 1)
- GTF2E2 (general transcription factor IIE subunit 2)
- NONO (non-POU domain containing octamer binding)
- YWHAB (tyrosine 3-monooxygenase/tryptophan 5-monooxygenase activation protein beta)
- PDZK1 (PDZ domain containing 1)
- IKBKE (inhibitor of nuclear factor kappa B kinase subunit epsilon)
- CLSTN1 (calsyntenin 1)
- MRPL43 (mitochondrial ribosomal protein L43)
- SNRNP27 (small nuclear ribonucleoprotein U4/U6.U5 subunit 27)
- HGS (hepatocyte growth factor-regulated tyrosine kinase substrate)
- NEURL4 (neuralized E3 ubiquitin protein ligase 4)
- GABARAP (GABA type A receptor-associated protein)
- MAP4 (microtubule associated protein 4)
- CDH1 (cadherin 1)
- ARHGEF1 (Rho guanine nucleotide exchange factor 1)
- MED4 (mediator complex subunit 4)
- FGB (fibrinogen beta chain)
- SLK (STE20 like kinase)
- NSFL1C (NSFL1 cofactor)
- RBM8A (RNA binding motif protein 8A)
- RABL2A (RAB, member of RAS oncogene family like 2A)
- PITHD1 (PITH domain containing 1)
- YWHAZ (tyrosine 3-monooxygenase/tryptophan 5-monooxygenase activation protein zeta)
